ZNF880 (zinc finger protein 880)
Homo sapiens, DoRothEA, low-confidence levels D and E

Confidence scale: A (highest, curated) to E (lowest, predicted from motifs or co-expression)

Confidence E, positive mode of regulation (49):
ZNF665, PTPRA, RUSF1, TASP1, ZNF829, TMX4, PCDHGA6, NUCKS1, MBD5, ZNF25, ASAP1, PCDHB14, PCDHB12, CNTLN, CTDSPL2, TAF9B, BLOC1S6, WDR41, ALMS1, C11orf58, PCDHGA2, POT1, CERS5, PCNP, LRRC49,
SCAF8, RAB11FIP2, TRMT11, PCDHGA3, NUDT21, BICD1, H3-3B, ZNF529, GCA, CFAP97, PARVA, NAE1, SEPTIN7, ECD, ZNF677, PCDHGB6, ORC3, ZNF528, ZNF578, MAP7D3, RBM12, ELP2, DCAF16, TIMM10B
